Organism: Mus musculus
Source: MSigDB 2026.2.Mm, GO cellular component

Members (14):
- Clns1a (chloride channel, nucleotide-sensitive, 1A)
- Coprs (coordinator of PRMT5, differentiation stimulator)
- Erh (ERH mRNA splicing and mitosis factor)
- Prmt1 (protein arginine N-methyltransferase 1)
- Prmt5 (protein arginine N-methyltransferase 5)
- Riok1 (RIO kinase 1)
- Snrpb (small nuclear ribonucleoprotein B)
- Snrpd1 (small nuclear ribonucleoprotein D1)
- Snrpd2 (small nuclear ribonucleoprotein D2)
- Snrpd3 (small nuclear ribonucleoprotein D3)
- Snrpe (small nuclear ribonucleoprotein E)
- Snrpf (small nuclear ribonucleoprotein polypeptide F)
- Snrpg (small nuclear ribonucleoprotein polypeptide G)
- Wdr77 (WD repeat domain 77)

Set: GOCC_METHYLOSOME
methylosome
Exact source: GO:0034709
